Transcription factor: HES1 (hes family bHLH transcription factor 1)
Organism: Homo sapiens
Source: TFLink, small- and large-scale evidence

Targets (3266):
MYSM1 NVL TMEM41B SAE1 RANBP10 SMARCA4 PODXL DTWD1 MAP1B POT1 SP5 CDC42BPA ARRB2 MDN1 CFAP36 HOXB9 LZTFL1 LAMP1 EIF4H CLBA1 TFEB PACRGL PLPPR1 ATL3 SLC30A1
TM9SF1 ZFP36L2 ADSL COL21A1 MYO18A CEP170 MAP4K5 ARHGAP32 TFPT DAGLB NMT1 PNN ACP2 GKAP1 MARVELD1 STAT1 CFAP54 GOLGA7 TIAM2 SRSF5 THOC2 VAPA UGGT1 WDR35 SGO1
UBE2E3 BET1 PHF19 NEK7 KCNIP2 FAXDC2 FANCE RNF13 SLC17A5 DEFB126 CABLES1 RANBP9 SUMF2 CCN2 MTX2 PLPP3 SORT1 AVPI1 PTCD1 HNF4G PSPH LRRC36 ADAT3 PER1 FAM193B
CHPT1 LIG1 ADGRG6 PGM2 TENT2 PSEN1 IFRD2 DAAM1 ANKRD26 PIK3AP1 CFAP20 GID8 HDLBP PUM1 EFR3A AKIRIN2 ZNF226 HEXA ABI2 RHBDL2 MPDZ NPEPPS MMACHC ASXL2 DLX4
RAD23A KLF11 SPINT1 RAD9A SEC14L1 DAP3 EPC2 MRPS27 PCM1 MSH5 PTMA ILK ZNF212 KDM2A CDH20 DEPDC5 OR7A10 CEP83 RHOBTB3 BAHCC1 TPR SLC22A24 PDGFRB ACVR1 MAF1
NUP43 CCDC6 CDK5RAP1 PRMT9 ASPH AGMO PGAM1 ARID1B HMGB1 NFE2 CLCN6 RPL21 PJVK CLIP4 GPRC5C ZNF84 ART4 BNIP2 MMS22L NAA40 CYREN TXNRD1 PAPSS1 NKIRAS1 CCDC82
DIPK2A FRAT2 HSF2 DLX1 TRIP6 DRC8 CCDC125 MRLN FBXO15 LMNA NUDT13 NCLN REPS1 ESYT2 SSTR5 GAS2L3 SNCAIP WRNIP1 RXYLT1 APPL1 GLUL BHLHE41 SPRED2 OR2A2 NEDD4L
HELZ2 ATP6V1C1 ID2 USP32 FKBP2 ALPI SAT2 ADK CCT8 CDC45 MVB12A FAM177A1 ATR TBX3 GLOD4 TAF1D CASP4 ANLN REXO2 GRID2 DHRS13 SLC29A1 RAD1 MAN2A2 GRHL3
OCLN ERP44 PSIP1 PRPF40B SMAD3 SNX1 LTBR LTAP1 IFNA10 AKAP6 TXNIP SPRING SEPTIN7 RFESD TOP3B SORBS3 FRY APBB3 MARS1 MT2A WDR17 SHROOM1 HDGF ZNF217 GPX2
MUTYH C9orf43 PNPLA6 PRR7 TTC33 NCOA4 ZDHHC14 HPN TOP3A LBHD1 FUS PRSS12 PALD1 DCUN1D5 ASIC4 MRPL46 ERICH1 SMS XRCC6 ZNF514 BTRC MLEC ARPP19 NGRN IFT80
PPP1R1B GUK1 C19orf44 PTP4A2 CCDC88C ZNF354B B3GALNT2 AP1S1 IL15 SLC2A4RG FAM3C MEX3C SNX2 USP1 RSPRY1 DTWD2 PTK2 RPS19BP1 KBTBD6 NR5A2 PNLIPRP2 ZBTB12 ARV1 DNM1L SLC50A1
IL23R SORBS2 MTMR10 DMD DNAH14 KASH5 C15orf61 MTERF3 SIDT2 CPSF2 POU2F1 PANK4 LDLRAD4 AATF SLK C5orf52 HIRIP3 CLEC2B CAMKMT NOL7 PSME4 EIF5B TFR2 TMEM160 STAU2
ENAM SENP7 RASSF7 LARGE1 TMEM65 HNRNPF FKBP14 FAAH RILP DNAJB5 KRT8 ERLIN2 SNUPN GSK3A ANK3 BATF2 MYO15B ACTB MAN2C1 TCEA3 PHB1 DCUN1D2 OCIAD1 DDX23 THSD7B
IDH3A ZNF791 JAM3 IL18RAP SPAG9 CLK1 BAG6 THEM4 RFX3 XPR1 RASSF1 ACBD6 TSEN15 BRAF ERBIN FRS2 H3C1 RINT1 BTAF1 ACADL NUDT19 BANF1 LCP1 SGCE PLCB1
RWDD2B SLC35E2A OMA1 SRSF8 RSBN1 SLC9D1 FUT5 SERPINB1 LAMA3 ZNF215 CD2 SLC16A5 CNTN1 NAA15 VPS13B PTPRZ1 GFUS PCF11 NEK8 UNK BRD1 ZNF594 LPIN1 ZNF821 FBF1
TMCO4 DENND4A BCAP29 SLC7A1 MEIOB MTRF1 NXPE2 ZFYVE28 PIAS4 VPS37C HIBADH ST3GAL2 EFNA1 EIF4E2 MAX ZEB2 PXDNL HNRNPUL2 SULF2 SMIM7 FOXA2 ADNP NSUN3 USP54 TBC1D8
BICD2 WHAMM NTAN1 ATP7B HNRNPK PSMB9 PUS1 HNRNPDL R3HDM2 RABGGTB METTL25 TRIM29 MCOLN1 RALB MIPOL1 MAST4 NDUFV3 ELOA2 USP3 PHTF2 CDCA3 SLC45A4 CCDC191 THUMPD2 SERTAD2
C19orf48P AP1M1 WFDC10A TSTD2 CFAP96 CCDC54 RACK1 GABRA6 ATG16L2 ANTKMT PLSCR2 ZNF280B USP37 ITGB5 PDE3B MAP4K3 CPNE3 EWSR1 TK2 GCNT7 DUS4L KLRC3 SYCP2 POU2AF1 SELENOW
MYO5A MAP3K8 KREMEN2 EIF3E NPEPL1 SLC35E2B ACOXL TEX2 GYPB LRIG1 PTGR2 MIEN1 TMEM45A ZBTB14 UGT2B28 SNRPA1 LDHA HID1 WNT11 BRCA1 ITIH4 CD247 MRRF NFIB ZNF43
SCAND1 HELLS NFX1 MAPK6 BST1 CCDC50 PLD6 SPATA20 SETDB2 OFCC1 CDK19 PURA NFATC3 EIF2B1 IER2 ISL1 PCGF1 ALDH3B1 MAP7 TCF25 TMEM143 LATS1 GDAP2 ZNF444 RANGAP1
PLAAT1 ATOH1 SYNJ1 TMSB10 ATP13A3 ADD1 SMCR8 SLC29A3 BCAR3 GGH UBE2R2 SEL1L RNF168 P4HB CNOT10 GCC1 MAPK1 SNAPC5 UIMC1 NOP10 NSRP1 GABARAP CD55 CRB3 ASGR1
IL5 SLC26A2 PRCC XPOT TBKBP1 KRTAP2-4 NUP50 RPS8 RALGAPB VWA8 FAM184A AGTPBP1 ZNF239 HNRNPH1 WDR13 E2F5 LSM14A RSPH3 ERICH6 PAWR SYCP2L APOOL AKNAD1 NKAIN1 POLK
LTBP4 C8orf82 ZNF225 ZNF839 SEPTIN10 APC AFAP1L1 HDAC5 TRMT13 RCL1 LAMTOR2 BAG3 TNFRSF8 BLM CSNK1G3 ACRBP RNF225 RHOT1 MSTN ARPC2 TIA1 CACTIN CERS4 THOC6 EVL
HAGHL CAST RABGEF1 POU3F2 SEMA4B SDF2 CD36 PIK3R3 SLC7A8 EEF1A1 BOLA1 PDCD6 CLIC1 TMED9 APBA3 NUDT3 ALG6 ATXN7L1 PPP1R37 HM13 CNTN3 SLC46A3 G0S2 RIMKLB POLR1G
RBBP4 DUT ATP10B PIERCE2 GBA1 SLMAP PIPOX CDH11 MCRIP2 ILF3 FNIP1 AP5Z1 DNHD1 INPP5A RAB28 SSBP2 RANBP1 MYB TIGD1 SCUBE1 CENPC GPX1 TMEM43 MYRIP INTS1
TMEM39A ARRDC4 PIM2 EPB41L4A WASHC4 GALNT12 CDK6 NPM2 VPS50 LACTB2 SUPT16H CDC14B SKAP1 KMT5A PMPCB LRRC49 NUS1 GOLGB1 IGHMBP2 TNRC18 HCFC2 ACACA SLC9B1 KDM6B ZNF347
KCTD16 TTYH1 NUDCD1 TNRC6C TNS1 RABAC1 PPP1R15A HSD17B2 LDAH SPTA1 CHCT1 DNAJC25-GNG10 IVNS1ABP TIAL1 LONRF3 CDC25C CYB561D1 PRDX5 ZNF296 REL DEAF1 BCAR1 C15orf40 GYS1 CENPE
ESCO2 EPS8 CALM3 NDC1 TLE3 SLC38A6 ABHD14A-ACY1 ZDHHC5 MORF4L1 ELAPOR1 TMEM233 HCN1 TRIM23 LGALS12 ETV6 CBFA2T3 ASCC3 OTUD5 FBXO8 RALBP1 MT-CO1 ZNF672 PROKR1 GTF2A2 PLS1
C2CD5 C6 MTCH2 DCAKD KLF5 C12orf57 TBC1D8B PEX13 JMJD1C SSR1 NCKAP1 ICE1 MYCBP2 NR1D1 TRIM44 PPCDC SLC39A6 SLC30A6 ELMOD1 NR2F1 ZBTB22 HNRNPD PURG NCOA7 NSD3
PICK1 PPP2R3C PLEC RBFA ZNF624 ARHGEF12 TXLNB KIF20A ZFP91-CNTF ZDHHC17 SPNS1 SLC12A9 MADCAM1 B2M MGAT4C THYN1 H6PD DACH2 SPINDOC SMG1 RUNX1T1 ANKRD18B CCT6A MAU2 SMAD1
ZNF66 AKAP1 SATB1 MTUS1 PRR27 COL28A1 CREB1 LIPT1 ZCCHC4 PPFIA2 TLE4 SIPA1L1 RNASEK ZMAT1 FPR1 LMLN SACM1L ZFPL1 GPT2 ODAD2 MADD UGT2B7 DST BIN1 LVRN
RFX1 KLHL20 GBP5 ELAPOR2 TAF13 MSH6 DPY19L4 ABCF2 RNMT DHX40 CLDN4 TOR1AIP2 RANBP3 FEV CPOX PYGL H2AX LACC1 WDPCP SLC20A1 CLP1 IL1R1 SFRP5 RAB5C CCNP
SLC9A2 CDK5RAP3 SH3BGRL2 RPL36 NFKB2 PLA2G15 OR1Q1 DNMT1 STX10 MRPS6 BTG3 SACK1A AQR CIC MGA TAX1BP1 PIGC ZNF76 YWHAG GABRB3 POLR2B RUSC2 RLN2 HHIP KDSR
EIF2S3 CCDC112 PPP1R42 TNS2 HAL TXNDC9 NABP2 NFATC2IP SMAD6 UBE2G2 CCDC122 BUB1B FAM53B HFM1 ADIPOR1 BNIP3 HNRNPR POLDIP3 TBCK SORBS1 SPINT4 BRMS1L TOE1 SLC44A2 PTDSS2
RIF1 RBM6 USP47 SQSTM1 ELF2 DFFA PCSK5 TRMU PDHB ACSL1 CHTF18 C1orf105 KCTD21 CENPU SLC39A13 FBXO38 FBXW2 MELK RNASEH2C SLC31A2 FBXW11 USP4 ATIC TTC3 PFKFB4
EVI5L MTHFS MAFK TMTC3 BHMT LARP1B BBX SCN1A DNAAF5 BCL2L14 ARHGEF38 AP4E1 MCTS1 PLXNB1 IRS1 KIRREL2 MMP2 TMEM70 DCTN2 RRAGB MBD6 NFKBIZ MNT NUB1 MRPL21
HNRNPLL VPS4B FCRLB METTL9 NT5C3A PEX26 RPS5 LMTK3 ASNS WDR4 SMCHD1 KLF6 GRB2 WDR24 SKIL C3orf85 CHRNB1 SPTY2D1 TIMM22 DCK SIRT1 LSM11 NAPRT TMEM105 SERPINI2
HRCT1 SPATA1 ACER3 SFXN2 CCDC146 PCGF5 UBL4A ODF2 VTA1 MYADM DGKD PCNT NEUROG3 MTBP DLGAP4 TAP1 G2E3 DYNC2LI1 MPZL1 UBE2I ARID4A ACOX1 SDCBP AMIGO2 FASTKD1
PDS5B TIGAR CD4 AP1G1 SETMAR MLST8 KCNAB2 ABCB8 KSR2 ADGRD1 FOXO3 SH3TC1 YAP1 BRAT1 ZNF705A NUTM1 FNTB HERC1 BBS4 GVQW3 GSTO1 LPXN UTRN PTPRQ SMG6
MTMR1 RPIA LMNB2 TNFRSF10D KANSL3 FBXO34 RBM18 LONP1 AQP4 DDX3X NEK2 CELF1 SEC61A2 ASIC5 SMARCAL1 LCORL ASCC1 PCGF3 HERC3 ORMDL3 MBD5 ANKHD1-EIF4EBP3 ZNF775 TASOR EXD1
TMEM123 TMEM170A NDUFB1 MRAS ARHGEF5 VMA21 SLC16A3 GRM8 EBNA1BP2 RACGAP1 POLA2 SEC31A FBXL13 GTF3A PCED1B OVOL2 B4GALT1 TSC22D1 LMNB1 COL10A1 C11orf21 PLAC8 ZNF37A FBXO11 PPP4R1
NFKBIA ABCD3 AHSA2P SSC4D CENPT PACC1 BIRC5 PRRT1B HMG20B IQGAP1 ANGPTL3 USP50 MEST SERAC1 ANKHD1 PI16 TMEM38B SCD CEP128 SYNPO2 ANKS3 AKR1E2 CDK5 FHAD1 GTF2H3
PYGM DPP4 RFWD3 TNFAIP1 DOCK4 HK1 AUP1 ACAD8 EPS15 UBE2M DHFR2 CSF2RA NR2F6 TBC1D5 C16orf95 KRTAP2-3 SLC25A13 ANXA13 ATAD2 E2F1 HELB SHOC2 MRFAP1 SYT1 PCDH1
NAP1L4 MCM2 EFNA3 LMNTD2 POLG CFDP1 CCNG2 SUPT6H GCSAML MTRFR UFD1 UPF3A ZFHX3 FBXO2 TRPV5 BTBD3 DUSP4 ARRB1 MRPL54 CIAO2A SFTA2 CELSR1 TOMM40 VILL ATXN2
LRRC61 BKGD BOLL CNTNAP1 BIRC6 MEN1 AKAP10 ABHD18 TBC1D23 CNTNAP2 MEMO1 LPIN2 EIF2AK1 ARIH1 HNF4A POLE3 FAN1 REV3L CRK HAPSTR1 ACSF3 ANAPC5 OBSL1 NF2 HSD17B4
ZNF292 ABT1 IFT172 UPF3B PDS5A SNRPE PSMG1 NOP16 TRAF6 KCNH2 POLRMT LUC7L MAMSTR SFXN4 KPNA2 GLI1 ROPN1L MEPCE HTR1A PAAT S100PBP KATNA1 SLC46A1 TAFA2 TBK1
TEX56P SERPINB9 SEPTIN2 TRPM7 CCNI2 SYCP1 PPP1R13L SLC38A9 OR1L4 ABCB1 ZNF667 GM2A CDC7 PRPSAP1 SREBF2 INO80E FUT8 UBC TMEM260 OTULIN BARX2 ZNF99 MRPL24 ARHGEF1 PRR14
PLA1A RAB8A MRPS11 TFCP2L1 ARAP1 ZNF800 DDX41 GLIS2 WRAP53 CHCHD4 PIDD1 LONP2 FBXO32 SPHK2 CUBN GATB FUNDC2 ADAP2 OLFM3 LNPK CCDC24 PEAK1 FMN1 HAUS8 SUPT3H
TLCD1 OSBPL1A RPL10A ABCC5 TLE5 TEPSIN RCOR3 COMMD10 CCT3 ATP2B1 ALB PABPC1 RNF217 KBTBD2 VSIG10 CNPPD1 ATAD3A COPS7A SMAD2 CDCA5 ZCCHC8 CLUH DIAPH1 STAT5B PRKG1
LASP1 SLC35F5 SYT8 MIER1 UBE2D3 TBC1D4 GREB1 PPOX RCAN3 MTREX ARHGAP24 DNAAF8 PIK3IP1 CHTOP NTMT1 UBA5 NAV3 EPO UGGT2 HPF1 DCAF17 MT1X DCBLD1 DMTF1 BRPF1
NDUFA5 UPP2 SYTL2 VIPAS39 KCTD10 ARL4A MAP2 RAB11A CNTLN ACSL6 CAB39L MAML1 MOB4 UTP4 NBEAL1 DLC1 RAB21 LSM8 GPR15 SEMA6A MINPP1 CYB561D2 FAM135A NR6A1 RMDN1
ACVR2A BPTF GTF2IRD1 MECOM BDH1 RNF138 TOMM34 HNMT PAK2 POLB S100A16 CAPG LMO7 TMPO BSG FBXO16 DYNC1I1 SPG11 SLBP CHN2 SYPL1 COPS5 RITA1 ATG4D SDCCAG8
TCP11L2 CREM GDF11 ATP6V0E2 GPBP1 SMARCE1 TAOK3 KBTBD7 GPR132 WDR37 SCAF11 MAN1C1 SIPA1L3 PDXDC1 GNPDA1 NOL8 IPO5 STK17B ABCG1 CFAP91 EFCAB11 SPEG TSEN54 BANP XYLB
KLRC4 SH2D6 ZNF749 CDKN2AIP SRCAP NXPE3 TRPV3 NRAS TM2D2 FSBP PRDM6 GP1BB PDZD8 SPRY2 ATF3 TMEM179B SNAPC3 CTTNBP2 CYLD UBE2Q1 CAPN15 CDH12 SYNGR4 CEP63 ADGRV1
CLEC2L ERI1 COBLL1 NRN1 XPA YBX3 MTHFR TFDP2 YY1AP1 PYCR3 DACH1 PTPRO CELA2B SCN9A NEK11 RAPH1 MPV17 RNASEK-C17orf49 CLCN7 RPL12 PIGN SLTM SLC25A40 IFRD1 ARHGEF37
POMP ZNF133 FTO GNAS MEF2A SMAD4 MAZ RPGRIP1L THAP12 TCAF1 THRB IGSF10 PBX1 BOD1L2 PCBP4 PCBD2 ZFX MAML3 PAM CPNE7 RIMS1 TMEM106B UBE3B TBC1D31 HPS5
TRA2A COX5A INTS9 LRRC58 WDR41 KRR1 COL3A1 KPNB1 SLC26A6 SCML2 LAMB4 EPB41L4B TMED1 HTN1 DNAJA3 SH3D19 TRAPPC10 TMEM38A VPS45 GAPDH LYL1 BTBD8 EPB42 HSPA9 CHAMP1
GFI1B DDX46 PLAAT3 SMC5 TATDN3 PDE4A RBP4 DDX54 CAPZA2 SF3A3 AKAP8 TOX4 GDPD1 TBX6 MIDEAS ZNF33B ASPSCR1 CHFR VCPIP1 TTLL7 MATCAP1 TCEA2 STAP2 RCCD1 UBE2O
ENAH MGAT1 MID1IP1 TSNAXIP1 KRT36 CPXM1 PIK3R4 HOXC9 FAM222A LGR5 ZNF608 GPN3 SNX10 MIR1915HG HSPA2 IFNGR1 STT3B STN1 F12 ZNF337 DNAI4 HGF OSBPL6 MXI1 CLDN14
NREP KNL1 ROBO2 SNRPD3 SLC4A7 PHF23 SKIC3 DTNB WWP1 ARHGEF28 PMAIP1 PCMTD1 TMEM69 PTEN UGT1A6 CEP43 WNK1 CACNB4 SLC27A6 ABHD14B STX2 SLC16A7 NDRG1 HLA-DRA PRR5-ARHGAP8
PCDH15 HEMGN ANKRD40 PRPF31 ELOC INVS RPL15 DOCK7 NPRL2 MAPKAP1 EFL1 CYP2J2 B9D1 PACS1 ZNRF2 PA2G4 RAP1GDS1 ASCL1 IDH1 PATJ KLHL7 RPL18A IGF1R GARS1 FBXW4
TRIM7 IFI44L METTL21A POLH MIMS1 SOWAHC HARS1 SHLD3 TAPT1 ATP2C1 CCNO SMR3A IRF7 ABCE1 SHROOM3 LGMN EEIG2 PGM2L1 MAP3K5 DNAH17 EML6 ID1 KHNYN TMEM91 OR4P4
KRTAP3-1 EXOC4 SIK2 ODR4 YJU2 RAB10 PKNOX1 OR2A25 PPP1R11 NBPF11 NOP14 DCUN1D4 DGCR8 VPS13D NME7 SH3BGRL3 BMP1 BCL2 RPL27A GTF2A1L DIMT1 TLR1 PIKFYVE CRTC2 GALNT13
MBTD1 DELE1 HOXA9 PDK2 GIPC1 QTMAN SIM2 DOCK2 BMPER SH2B1 B3GNT4 SLCO1A2 CIRBP VRK1 GTPBP2 PPP1R12C ZNF410 APBA2 FGD6 TEN1 CYP2E1 HPCAL1 DHX8 NDUFS2 RRP1
AMACR PPP1R12B HILPDA RAB1A FIP1L1 IQCF3 CD180 IGFBP3 NEB NDUFAF7 TRIB1 OR5T3 GSAP FBXO9 CDK4 HEATR5A NFIA GATA6 SECTM1 ZFAND6 TRIM69 TTC1 SGF29 MTMR9 PHETA1
BAZ2B SLCO6A1 HSPA13 CCDC159 ZNF668 YWHAQ CNTN5 NRXN2 SOX6 LIG3 HOOK2 COL17A1 FAM110B MCM6 KPNA3 PWWP3A OSCAR ADD3 EML2 SLC25A12 CEP85 WWTR1 IFT20 C9orf57 ZFYVE1
TECRL LTA4H SLC30A10 OR13C3 RNF227 FAM227B LAGE3 FKSG54 BUD13 ZC3H13 AGPS GSPT1 KAZN MFSD8 OTUD4 GPR19 UTP25 TES MITF MARCHF2 DELEC1 RNASEH1 TRGJP1 ERBB4 CYB5D1
SNAPC4 MBLAC2 ROGDI BAZ1B SRP9 SLC25A38 STXBP2 RBM33 IFI16 PPP1R12A PLEKHM3 HACE1 TMEM14B SUV39H2 ABLIM3 FOCAD RIC8B CIAO1 TNFRSF10B RTL10 SYNPO THOC1 FBXO25 SOCS3 MT-ND3
VPS54 RNF145 ZNF282 VEZT ISG20 HES4 NEGR1 CARD10 PGM3 FDXR C2CD3 CASTOR3P TMEM250 CC2D2B HOMER3 USP35 SMPD3 FOXP2 TMEM186 EPOR PPP6R2 DPP9 PON1 HIVEP3 PMS2
CCNB3 GTF2I SS18 FANCM DRAP1 ALDH3A2 TSSC4 SMAP1 TCIRG1 ADGRL2 UQCR10 DNAJB2 BBS7 NEDD4 ATF7IP2 LRFN3 SLC12A2 ST3GAL6 NOL10 DUSP22 CCDC150 USP9X EFHC1 BRWD1 TTI2
QSER1 ENO3 SERINC5 CCDC124 PLSCR4 CHCHD2 JADE1 IPO11 ECT2 SLC25A33 SCAF1 IMP3 S100Z ASS1 TBCB MYH10 PSMD6 RXRA SMAP2 CCNH CHEK1 STAMBP JMJD6 LIN54 PWP1
RAPGEF6 FNBP1L MEX3B ZC3H10 AMZ2 SIL1 MCF2L2 LNPEP ETV4 CORO7 HRAS ALDH1L1 CBX1 SMIM13 DCBLD2 EMB TMEM127 UBE2H DDIT3 DOP1B MYO5B ISCA1 MT-ND4 FRMD6 TBC1D16
BRD8 DNAJC9 FKBP4 ALKBH5 ENY2 MDGA2 ZNF653 PIP5K1B BLTP3A KLHDC8A TIPARP ARRDC2 AHSA1 CT45A1 IST1 NRP2 KDM4B KRTAP23-1 RFC4 CTSF SNRPC SNX17 RUVBL2 ANAPC16 KIAA2013
SPI1 SLC16A1 PATL2 FOXN3 MPHOSPH6 METTL14 HSP90AA1 ZW10 FBXW7 TC2N INSIG1 SH2D4A COX16 GPRC5A COXFA4 LYPLAL1 EIF2S2 GPR156 NR4A1 DDHD2 PPAT CFAP99 UBR1 UBE2Z NAT10
ZNG1A VPS13A ANKFN1 DHRS9 PAPOLA EIF3M EPHA4 CALCOCO1 OBI1 CERT1 MYO9A TMTC4 GATA4 PLAAT5 TRPC1 EFCAB3 SEMA3F ADCY10 RRP8 ESR2 DEFB134 KDM4C EIF3D XPO5 SAMD3
KIF26A FBXO3 BLTP3B MTHFD1L ABHD11 ZFP91 MPLKIP ODAD1 RUFY1 RBM39 WNK4 CCDC88A PLEKHA6 NSL1 CANT1 TRIB3 SFT2D1 COL2A1 PKNOX2 VAT1 EFCAB14 APOA1 GPANK1 ASTE1 MCM9
ABCA13 DAB1 ANAPC13 LIPI PEX1 UBTD2 NCR3LG1 FBXO44 PJA2 DYRK1A UBR3 SYNE1 MMRN1 PARP1 ZKSCAN3 MT-ND4L TMEM165 TGFBR3 PPFIA1 OSGIN2 THADA CENPP GSR OSBPL9 PCNX1
MAP4K4 TMEFF2 MARF1 ISG15 BABAM2 TRIM32 NAALADL2 EIF2S1 USO1 ENOPH1 R3HDM1 RGS13 VPS37A SIAH1 GLRX3 MARK3 CELSR3 CNBD2 CSNK1A1 GPBP1L1 GRB14 SERPINE1 ZBTB20 SLC36A1 TBCD
NFE2L2 TFF2 LYST TRIM36 ENTPD6 TIMM21 UBE2N RRN3 ABHD10 ERAP1 CHD4 SNX19 PTPN9 PKD1 ATXN10 PEMT SP8 LRRC63 CCDC59 NDUFB9 CAPRIN2 MAP3K1 EN1 EMSY HYLS1
CAMLG NBEA DENND1A ARL8B DBF4 RNF14 SLX4IP TRHDE USP36 CBX3 MIA2 CHST12 BCKDK ZCCHC24 UBE2S AXIN2 ZNF350 PFKFB2 GTF2H1 GPR161 HOXB3 RPS29 NR1D2 FAM117B SLC22A5
PIP5K1C HSD11B1L GALC PRKAG2 SCAMP5 CCNDBP1 IFNAR1 CDV3 PDZRN4 ABTB2 SPAG17 GHRL DPY19L1 ELOVL7 RCHY1 FBXO46 FOXD1 NUCB2 MFAP3L RPSA HBP1 VCP MTRR GSE1 MED11
ARPC5L KDM1A ARID1A HIKESHI WIZ MLC1 ZCWPW2 MIOS TSC1 GRHPR SLC38A1 NHERF2 SP3 THNSL1 ZCWPW1 ALG9 GNAI3 RBX1 GTPBP6 UBE2V1 WDR43 SLC26A8 TDP1 VPS18 TRMT112
FSCB NR2C1 SUGT1 TTN AGPAT2 FAM124A TSPAN5 TMCC2 FOXQ1 TADA1 F2RL1 ACADVL CTDSPL MYBL1 ATG12 RPLP2 PRTG GBP3 SPATA22 CDCA2 STX4 KRTAP7-1 HR PCSK9 CARNMT1
AGA TET3 KCNJ1 UBE2U ITFG1 ARSB TSGA10 CHMP2B NACA2 TXNDC15 SPATS2 CKB INTS5 FOXK2 UBE2V2 E4F1 KIAA0586 TNIP1 ITM2B AHI1 WNT5A PTCD3 SAMSN1 RDH12 TAOK1
ASAP3 MIPEP DNAJC18 TRIP12 DENR KCNH6 TEFM CNTD1 ZFTRAF1 MASP2 NR0B2 ESYT1 TBCEL MPI BCL6 ATL2 HOXA3 TRAPPC3 TMEM94 SARM1 SHB CLPX DCAF11 PLEKHA5 XPO1
CYP19A1 ST18 TBC1D15 PIGK TATDN1 SUN3 ANKRD50 SCRIB SLC25A16 KRIT1 UNC93B1 ITGA2 SLF1 TMEM141 B3GNT8 FIGNL1 COX4I1 POLE4 POM121 ZMAT5 RSF1 ARFGEF2 PMM2 HERC4 MCC
AGFG2 MMADHC SPHK1 LYSMD1 EDRF1 ITPRID2 ESPN IQGAP2 KCTD1 MLLT1 HOXA13 ZNF280D NBPF1 PACRG OSBPL3 ALDOA TAF9 COX6B1 DAZAP1 KEAP1 SERPINF1 ANO6 C19orf53 URI1 MICOS13
CCDC192 TLK1 AFTPH U2SURP KMT5B GZF1 EIF2B4 ANKRD37 ALOX12 ATP6V1H ITFG2 PHF20 CEP78 PIAS2 ENKUR IMPA2 SLAIN1 B4GALT4 PAFAH2 EBP KRTAP1-4 CHLSN DLL4 CA8 CCL20
ATP5MF-PTCD1 MARCHF6 DNM2 PDCD4 AIMP2 CTU1 MIB2 SOHLH2 CCDC7 ARL14EP PIM1 TPM1 WASL KATNAL2 TSLIG1 MBIP VAC14 NRXN1 SHOX2 VAV3 RSRC2 MAPKAPK5 SERTAD1 SGK3 USP20
STXBP1 LRSAM1 PRC1 TERF2 LRIG3 CEMIP2 OR51E2 TTC16 DNAJC25 NISCH SLC25A10 MRFAP1L1 ARF6 SAMD5 PHIP WBP2 SMIM31 UTS2 ALG11 DUSP6 PNKD TMEM170B HOXC6 LRRC59 FLVCR1
JOSD1 STK35 HMBS PGC UBE2D1 SRGAP1 MGST3 ZNF510 SLC35A4 CCDC73 INSM1 COQ8A NDUFA2 ADGRE5 HTR2B GLTPD2 ATP5MF ELP2 EN2 FTCDNL1 OXSR1 ZNF646 TECPR1 DESI1 DAPK3
TPRA1 SLC26A11 VWA7 CSNK2B HNRNPA0 WDR25 PIP5KL1 KLRC4-KLRK1 TACC2 MOGAT3 BCOR TTC17 RABGAP1L ADGRG3 TMED5 POLM ZBTB40 CCL24 CD200R1L EDN1 H1-5 UBQLN4 ITPR1 LFNG ANKRD29
OSGIN1 GTPBP10 USP48 UBE2F CDHR2 PTDSS1 CFAP161 ZNF500 LTO1 HTRA2 CDS1 WSCD1 YOD1 CKAP5 TAMM41 HARS2 MATR3 CACUL1 LBR COL25A1 SLC38A8 NXF5 PFN1 KIF23 CANX
ZNF891 UBE2F-SCLY HIVEP2 MET MCMBP BIVM EVA1C CNPY2 CADPS2 NECAP2 OR4E2 JARID2 ANXA4 F8 NR1H3 MAP2K2 ATM GRK4 HEG1 KDM5C SH3YL1 FRMD7 COX19 CAPZB NXN
SMAD7 RECK NIBAN3 PGRMC2 ZIC2 GCG SSB UTP20 ALOX12B HNRNPA2B1 KDM3A ATP8A2 MT1F DUS3L CEP120 ELMOD3 CYP1B1 PAK3 GPR146 ETS1 HNRNPL LEF1 CREBL2 SMAD5 FZD5
GPR85 SDE2 IFT46 RIT1 SAR1B ZRANB2 TMEM115 IMPG2 ST8SIA1 RNF19B STRADB RXFP2 LUC7L2 AZIN1 UBASH3A CNOT4 RALGAPA1 SANBR KRT77 IK SCNM1 LRRC71 SKAP2 TRAPPC8 AP3S2
PYROXD1 BHLHE40 CHD2 CORO2A DPYD TOB2 NEUROG2 SYCP3 APLF RAD17 SCIN APOA2 ECI2 NEURL1 TP53 DNAI1 RETREG2 DHX29 VRK2 LAPTM4B SC5D ATP8B1 ALCAM SNTB1 SPTSSA
SLC17A2 ARFRP1 STAU1 COP1 TLR6 TELO2 DGAT1 TLE1 PHLDA1 VPS37D MPHOSPH9 CTNND2 UCHL3 ERCC6L2 TOM1L1 PPIL4 ZCCHC2 OPA1 ZNF703 KCTD9 OSBPL10 NAF1 TTC13 ST3GAL3 WASF1
EPS8L2 ARHGAP26 AKAP7 C19orf38 ZNF436 ITM2A OR4K2 TMEM11 FAM13A ACTR1A GRB7 LRRC56 PRR5L SAYSD1 MYO1B DNAJC17 KCNK1 FKBP8 RIOK1 FRMD8 SLCO4A1 SGSM1 NFIX TANC1 LTBP1
SBNO2 PKM GGA3 FBXL19 ITLN1 CASP2 CREBRF IL6ST N4BP2L2 C19orf67 ANXA7 LETM1 ERVK3-1 NAMPT KLF3 RRP7A CHMP4B FAM53C IBSP LSR FAM193A COA3 ASAH1 CCP110 MRM3
TARBP2 NMBR TMEM116 NRBP1 MKRN2 PIGW PAICS MYO19 PRR5 EPRS1 TBC1D12 CCNI IFNA14 UGT2B4 SPATA7 HTT ECE1 TUBA1C CPN2 PAH NAPA NUP205 DENND3 TAB3 RAB18
CCDC66 NWD1 QTRT2 CREB3L4 PHF12 C21orf58 SLAIN2 MDH1 ULK3 NDE1 THRAP3 STMN1 POLG2 COMMD6 METTL26 UBR5 MTHFD2 PARD3B YTHDF2 IER3 KRTAP20-2 SLC48A1 DICER1 ASXL1 RDX
TM9SF3 LRRC47 TMEM59 ATF6 SMPD1 PPP1R14B SECISBP2L PAX6 GPAT3 ARMC10 RAB6A LARS1 RARG TPD52L1 SMG7 FGFR4 CENPK SOD2 ZFP62 TRAPPC9 C1QTNF3 HSDL2 EXOC3L4 LAMA4 TSC22D4
HNRNPUL2-BSCL2 IDI1 ENC1 CA5A NUP58 CCDC171 ARRDC3 FOXG1 TMEM245 UBAP2L OR56B4 NPAT MIXL1 EXTL1 CTDSPL2 IMMP2L NUP42 MYLK TJP1 OR2K2 MED15 GRK6 MYO10 CSPP1 PLEKHA8
THG1L OTUD7B CFTR CNOT9 KMT2B ABI3BP ZMIZ1 RCN2 PLOD2 MROH1 ERLIN1 CATSPERD BOD1 WDR87 INHA ARPP21 CCDC163 NUTF2 ATRN AFG2B PHF11 PDE4B ACVR1B PHLDA2 YAE1
AP2S1 IFTAP METTL23 POLR3G NBN RBM27 CLPB ACTR10 NDUFS4 CALR3 IMPDH1 SHBG CNOT6 COL4A5 ACP5 DCC PDXK AASS SCAP RBKS DEPDC1B CDCA7 MLLT3 ZBTB37 SHKBP1
PHF13 GXYLT2 ZSCAN9 CCDC178 NCBP1 TRAF7 SBF2 EXD2 BCL2L11 CELA2A PTGES2 AKR1C2 NEUROG1 SLC17A3 CD164 PTGDS TTC23 KIAA1328 ZFP30 ING3 PET117 FZD1 TRMT2A STK25 SLC35B4
TIMM9 ASCL2 INTS6 ATG101 FKSG59 HES1 ZMYM2 PER2 PTPN12 MPPE1 PKP2 DBNL CLEC2D DEK BANK1 DDX20 JUNB BBS9 OSTM1 CCDC90B EIF4A2 ZNF354A PDZRN3 SYNRG ASH1L
CGRRF1 C8orf44 ELK3 YIPF5 LRP6 SLC38A11 DHRS12 YY2 CCT6B PER3 UBB ATP5F1D PYCR2 SEC11A H2BC15 GET4 MAP3K19 MAST2 KCNC3 COXFA4L2 MZF1 JOSD2 CFAP97 JAKMIP1 HDAC4
FBXO31 PTPRG NETO1 IREB2 PRUNE2 PDK3 S100A10 CD163L1 ME1 RBL1 PIAS1 ADCY3 IRF2 ACOT1 MXD3 IGF2BP3 ADAM32 SFRP4 FEM1B PDGFC CAPN7 ST6GALNAC4 GAS2 TCF12 NDUFAF1
RAB3C BBC3 PDCD6IP PPP1R21 FOSL2 RGS22 C9orf78 ABHD3 CISD2 ARHGAP5 MORC1 FAM3B SLC27A5 YARS1 PLCB2 TRAF4 SCMH1 NXPE1 HP1BP3 FAM169A YPEL4 JPT2 AK6 DBP DLG4
MICU2 SCAPER RPS26 FAM86C1P HECTD4 STX18 DIDO1 EIF5A2 H3-3A PANK3 SAT1 NCOA2 CCDC18 CDK2AP2 PRMT1 CSRNP2 ZNF518A H4C1 ZNF124 AP2M1 ZFYVE19 NTS GYPE CUTA POGLUT2
EP400P1 PPP3R1 CLDN7 LSM14B OR5L1 GCFC2 UROS RUNX1 ATP5F1E SLC39A11 RPS17 ELOVL6 C1orf159 PTBP3 FNBP1 KCNQ3 TM2D3 TXNL4A NAA38 PHC2 NELFCD DESI2 GFPT1 TUBB4B SNX25
KLHL31 FCRL3 MUC19 ZNF568 CLEC16A GNAI2 RBM23 KRTCAP3 ABCC12 RPS13 HMG20A NRG4 GPR160 PBX2 MFSD11 CASKIN2 LGALS3 SFT2D3 FNTA SENP6 PAIP2 EFNB1 SH2D3A SNX8 MSI2
BBIP1 CDC73 PLAGL1 PKP4 TNS3 AGT EIF1AD NCOR2 COQ2 DACT3 MSRB2 DUSP16 RWDD2A NHEJ1 ZSWIM9 PCDHA11 SMIM20 ITGA4 PTCH1 DAPK2 CACYBP MT-CO3 NEO1 ESYT3 ATP6V0D1
STMN3 NHSL1 SSH2 MT-ATP6 GNAL ATP6V1D KRTAP19-6 GCLC ARL1 PHGDH AIDA PIK3CA SPPL3 ARL5A USP34 AOC1 PLAA TRAJ23 MACIR ZNF18 SETD1A COL11A1 ADAMTS9 GDF2 CHP1
SPCS1 RUNDC3B DDX60L CCDC9 GIT1 EFCAB7 CALM2 WDR20 AP3B1 SNRK RAB29 TAF10 ALDH1A2 CIBAR1 NFXL1 ZSWIM7 MYO9B ACCS RPL37 USP15 NECTIN2 SAXO6 AAMP KLF10 CAMK2D
PSMC2 CFL1 ZNF490 TMEM134 PPIC MSL2 ERMAP MAPK8 GDF15 PIK3C3 CCPG1 INHBE ADPGK TMEM97 SPAST ARMH3 POU3F4 NEXN RHPN2 MANBA SLC25A37 FCSK NAPEPLD YWHAB RNFT2
RCN1 TAGLN2 OR51A7 TMSB15B LCMT1 NDUFA3 PTPN1 SUGP1 KATNAL1 PUS10 TTC19 MS4A10 MLLT10 TBL1X DYNC1I2 PIWIL4 LAMTOR5 SUGCT ARL3 KLHL22 COX7C FBXL12 PFDN4 SPIN4 GPHN
KLF13 MDC1 MARCHF3 RNF187 STARD9 RBM28 SHARPIN HDX PIGL PRKACB FXR1 YIPF4 MTCL1 SIDT1 ASTN2 ZSWIM6 HEXIM1 CSN1S1 OSBP2 LSG1 TNFRSF10C KAT14 RTRAF LEO1 ADARB1
CLN5 TRAPPC14 GNB4 PLEKHG2 SCAMP4 CEMP1 TSC2 CNIH4 ATOSB LIN37 ICAM2 PPIA RPRD1A RC3H1 FN3KRP C11orf68 GTF2A1 SMIM10 RTN4 HCFC1R1 GUCD1 RMC1 KDM7A GDI2 DPH6
DMXL2 ERP29 SAMD11 MAP3K4 SRRM2 APOLD1 VAV2 RASA2 NKD1 TOR3A CAV1 BRCA2 CPEB4 FBXO21 CDKN2D TARDBP UNKL UGT2A3 NADK2 ARAP2 DGAT2 AGBL2 CD24 CAPN10 CCNL2
NCAPG2 DUSP1 C17orf67 GMCL1 PNPLA8 SEMA3C MTCL2 GCHFR MINDY2 LIME1 TRPA1 PIM3 MDM2 KAZALD1 SLC71A1 SNX13 GNPNAT1 FEM1A NUDT9 VEPH1 SERPINB6 DENND4B TMEM120B KATNBL1 STXBP3
ADPRH ETV5 SENP8 USP49 ZNF431 ICAM5 PSMA1 SPINK4 TAF2 CLK4 SMARCAD1 MAP1LC3B SPATS2L RHBDD3 ERAP2 SLC12A8 ANKH CABIN1 PRKAB2 SRI NBR1 PDE7A TIRAP PCMT1 ERICH3
GNB1L ZGRF1 PLEKHA3 NTHL1 FAM234B TCERG1 CPQ NAGLU IQCF1 KCTD19 FBXO48 AOPEP GABRP MAD2L1BP HNRNPAB CASS4 WDR81 ANK1 OR2A14 FKBP9 MICU1 FGA ULK2 PARP11 SLC25A36
PRLR GRSF1 STARD7 SMIM10L1 ZNF318 RICTOR LITAF CDC40 ABCB10 IL1RN MRPS25 NAA50 ADGRA2 ANKS1B ZBTB21 COL4A3 ERO1A ARG1 TOR2A ZNF669 LRMDA CRB1 QKI RNF149 SERPINA11
CXADR DNAJC13 MTMR6 FYN MMP12 SLC4A2 PCCB SPRY3 LRP2BP RUFY3 FUBP1 ZFAND5 G6PC3 SLC1A5 ATP6V1A DPP8 PDPR ZGPAT SCLY TSPAN14 TTC9C DDHD1 SEPHS1 BICD1 OR51Q1
PPP1R16A FAM185A YWHAZ KCTD13 UBN1 CRY1 AP3S1 ZNF160 DDX52 PHLDB1 AHCYL2 RAB3IP REPIN1 CREBZF TF TRAK2 ORAI1 TBC1D10A TCF4 CYSTM1 FAM186A CCT2 CALM1 ZP3 CAPS2
HMBOX1 SLC6A12 HMX3 GALM TSPAN4 GORAB PCLO CDK5RAP2 PRORP TNFRSF19 PPRC1 SNX16 PRKCI AP3M2 RHEB SLC18B1 BCAS3 VPS33A GINS3 AJUBA NDUFS7 NUP155 CCDC43 TTC6 ZNF335
CEP290 RAD50 MEF2C PARP16 GRIN3A REV1 RBIS TOP2B MPP1 HSPH1 ZNF10 GADD45G ACADM HDAC6 PYCR1 AIRIM ASB3 SRSF2 SPIRE1 DBT NMUR2 LYN TMEM87B CPEB2 AHRR
CTTN MAOA CCR10 GLS TRAPPC13 AMMECR1L CDKN2B NAA16 LGALSL RBPJ KTN1 SOX12 UCKL1 TMSB15A TAL1 BROX
